Organism: Homo sapiens
Source: Enrichr library GTEx Tissues V8 2023
Set type: genes expressed above or below average in a tissue or tissue sample
Resource: https://gtexportal.org/home/

Up-regulated or higher (100):
KRT1 ACER1 KRTDAP TET3 ZNF273 BLMH OR5P2 CTSV SERPINB5 CST6 PKP1 THEM5 GJB4 KLK5 SPINT3 AWAT1 AWAT2 DCT KRT80 SEC14L6 KCNK7 ALOXE3 BCL11B COL17A1 SP6
NECTIN1 KRT14 BPIFC GJB3 TYR GAN PLA2G4F EPHX3 TYRP1 ELOVL3 AADACL3 HSD3B1 DCD KRT77 PLA2G2F ATP12A TNS4 ARHGEF19 PNPLA1 GSDMA CPA4 IGFL3 ABCA12 IL20RA CAMSAP3
IRX4 PSAPL1 SDC1 LYPD6B DMKN KLC3 SACK1G WFDC5 PNLIPRP3 DUSP7 MLANA KLK7 XCR1 EPPK1 IFFO2 KCNJ18 TRPM1 DGAT2L6 EPHB6 PMEL SLC24A5 AHNAK2 KRT17 CALML5 DNASE1L2
SBSN IRX3 NKPD1 LGALS7 NIPAL4 RDH12 TINCR SPRR4 SLC46A2 LGALS7B LY6G6C C1orf74 HR CARD18 SACK1C CERS3 TFAP2A CYP4F22 CASP14 ACAD9 KRT79 GJB5 PM20D1 LYPD5 ACSM6

Set: Skin - Not Sun Exposed (Suprapubic) Male 20-29
